HDAC2-AS2
Homo sapiens, Enrichr library lncHUB lncRNA Co-Expression

Set type: genes whose expression correlates most with the named gene across public RNA-seq samples
Resource: https://amp.pharm.mssm.edu/lnchub/

Genes (100):
ARGFX, ARID3B, ATAD3B, BRWD3, C19orf85, CCDC77, CDC25A, CDX4, CECR2, CRIPTO, DND1, DNMT3B, DNMT3L, DPPA2, DPPA3, DPPA4, DPPA5, FLVCR1, FOXH1, FRAT2, GBX2, GDF3, GPR19, HELLS, HES3,
HESX1, HMGA1, HOXB1, IGF2BP1, JARID2, KDM2B, KHDC1L, KLF17, KLF18, KLRG2, L1TD1, LIN28A, LIN28B, MAD2L2, MAGOHB, MBD3L2B, MRS2, MSH6, MYBL2, NANOG, NANOGP8, NLRP2, NLRP7, NODAL, NOP2,
NUDT15, OOEP, ORC1, PHC1, PIF1, POU5F1, POU5F1B, PRDM14, PRR23B, SALL4, SEPHS1, SERPINB9, SLC7A3, SP8, TEAD4, TERF1, TET1, TLE7, TMSB15B, TNFRSF8, TPRX1, TRIM60, TRIM64, TRIM64B, TRIM71,
TRIM75, TRIML2, USP28, USP44, UTF1, VENTX, VRTN, ZFP42, ZFP57, ZIC3, ZNF157, ZNF296, ZNF398, ZNF492, ZNF534, ZNF589, ZNF600, ZNF682, ZNF716, ZNF723, ZNF878, ZSCAN10, ZSCAN2, ZSWIM3, ZYG11A
